Organism: Danio rerio
Source: Alliance of Genome Resources disease annotations
Evidence codes: IEA electronic annotation

Associated genes (1):
- tpo: implicated via orthology, IEA based on TPO (Hsa)

Disease: thyroid dyshormonogenesis 2A
A familial thyroid dyshormonogenesis that has material basis in homozygous or compound heterozygous mutation in TPO on chromosome 2p25.3.
Identifier: DOID:0112186
Synonyms: congenital hypothyroidism due to dyshormonogenesis 2A; deficiency of iodide peroxidase; genetic defect in thyroid hormonogenesis 2A; iodide peroxidase deficiency; TDH2A; thyroid peroxidase deficiency
Parent terms: is a autosomal recessive disease; is a familial thyroid dyshormonogenesis
